TEAD4 (TEA domain transcription factor 4)
Homo sapiens, RegNetwork

Targets (6):
WWTR1 CCDC85B YAP1 VGLL1 MYH7 VEGFA
